Organism: Caenorhabditis elegans
Source: WormEnrichr library GO Molecular Function GeneRIF
Set type: genes linked to the term through PubMed papers that mention both

Genes (27):
- aha-1 (Aryl hydrocarbon receptor nuclear translocator homolog)
- ahr-1 (Aryl hydrocarbon receptor protein 1)
- cam-1 (Tyrosine-protein kinase receptor cam-1)
- ced-3 (Cell death protein 3 subunit p17)
- ced-4 (Cell death protein 4)
- ced-9 (Apoptosis regulator ced-9)
- cep-1 (Transcription factor cep-1)
- daf-16 (Forkhead box protein O)
- dao-5 (Nucleolar protein dao-5)
- egl-1 (Programmed cell death activator egl-1)
- elt-2 (Transcription factor elt-2)
- fkh-9 (Forkhead transcription factor fkh-9)
- hlh-1 (Myoblast determination protein 1 homolog)
- hmg-1.2 (High mobility group protein 1.2)
- hsp-12.2 (Heat shock protein Hsp-12.2)
- hsp-16.1 (Heat shock protein Hsp-16.1/Hsp-16.11)
- hsp-90 (Heat shock protein 90)
- mab-3 (Protein male abnormal 3)
- nlg-1 (Carboxylesterase type B domain-containing protein;Neuroligin-1)
- rpl-8 (Large ribosomal subunit protein uL2)
- sfa-1 (Branchpoint-bridging protein)
- skn-1 (BZIP domain-containing protein;Protein skinhead-1)
- somi-1 (Zinc finger protein somi-1)
- tni-3 (Troponin I 3)
- uaf-1 (Splicing factor U2AF 65 kDa subunit)
- vit-2 (Vitellogenin-2)
- wdr-46 (WD repeat-containing protein 46)

Gene list: regulatory region DNA binding (GO:0000975)
